GO term: pyruvate dehydrogenase (acetyl-transferring) kinase activity
Species: Xenopus tropicalis
Database: Gene Ontology annotations
Description: Catalysis of the reaction: ATP + L-seryl-[pyruvate dehydrogenase E1 alpha subunit] = ADP + H+ + O-phospho-L-seryl-[pyruvate dehydrogenase E1 alpha subunit].
Identifier: GO:0004740
Parent terms: is a protein serine/threonine kinase activity
Aspect: molecular function
Evidence codes: IBA biological aspect of ancestor; IEA electronic annotation

Genes annotated directly (4):
- bckdk (branched chain ketoacid dehydrogenase kinase): enables, IBA
- pdk1 (pyruvate dehydrogenase kinase 1): enables, IBA
- pdk3 (pyruvate dehydrogenase kinase 3): enables, IBA
- pdk4 (pyruvate dehydrogenase kinase 4): enables, IEA; IBA
